GRPEL1 (Homo sapiens): relations recorded in MSigDB transcription factor motif sets

GRPEL1 has its expression controlled by MAZ; NR2F2; PPARA [PMID 19710929]; PPARG; SP1.